Gene list: Familial colorectal cancer
Species: Homo sapiens
Database: Enrichr library Rare Diseases AutoRIF Gene Lists
Set type: genes associated with a disease
Resource: https://amp.pharm.mssm.edu/geneshot/

Genes (102):
BIRC5 STAT3 EPCAM RHO GPI BRCA1 SNAI2 STK11 SNAI1 SMAD4 VEGFA BCL2 NODAL CDKN1A TGFB1 CDC42 MYC CTNNB1 CD44 MSH2 UGT1A1 CDKN2A HP TCF7L2 AREG
DLD LGR5 ATM SP1 EREG DCC EGF MGMT AHR BRAF PTGS2 SRC CASP7 LEF1 KY CYP2W1 TP53 PMS2 PTEN BAX CCK BMPR1A MKI67 EGFR REN
MUTYH MSH3 TCF4 FAP GSK3B CEACAM5 MMP2 MMP7 CHEK2 BID CASP8 FAS MTOR RHOA CCND1 BRCA2 AXIN2 PTK2 CSK CASP3 CDX2 CDH1 KRAS RAC1 NTN1
RET TYR HIF1A BCL2L1 MMP9 PCNA NRAS NLRP3 TNF MCL1 ERBB4 VDR GAN POLE KIT ERBB2 POLD1 MSH6 ZEB1 ERBB3 CFP PIK3CA FH APC BAD
MLH1 PMS1
